vandetanib
Homo sapiens, DrugCentral

Targets (109):
- ABL1 (ABL proto-oncogene 1, non-receptor tyrosine kinase): pKd 8.05; kinase
- ABL2 (ABL proto-oncogene 2, non-receptor tyrosine kinase): pKd 7.16; kinase
- ACVR1 (activin A receptor type 1): pKd 6.82; kinase
- ACVRL1 (activin A receptor like type 1): pKd 6.33; kinase
- ALK (ALK receptor tyrosine kinase): pKd 5.68; kinase
- AURKC (aurora kinase C): pKd 5.82; kinase
- AXL (AXL receptor tyrosine kinase): pKd 6.6; kinase
- BLK (BLK proto-oncogene, Src family tyrosine kinase): pKd 7.18; kinase
- BMPR1B (bone morphogenetic protein receptor type 1B): pKd 6.62; kinase
- BTK (Bruton tyrosine kinase): pKd 5.77; kinase
- CDC42BPA (CDC42 binding protein kinase alpha): pKd 5.59; kinase
- CDC42BPB (CDC42 binding protein kinase beta): pKd 5.6; kinase
- CDC42BPG (CDC42 binding protein kinase gamma): pKd 5.66; kinase
- CDK7 (cyclin dependent kinase 7): pKd 5.39; kinase
- CIT (citron rho-interacting serine/threonine kinase): pKd 5.74; kinase
- COQ8A (coenzyme Q8A): pKd 5.35; kinase
- COQ8B (coenzyme Q8B): pKd 5.77; kinase
- CSF1R (colony stimulating factor 1 receptor): pKd 5.92; kinase
- CSK (C-terminal Src kinase): pKd 5.6; kinase
- CSNK1E (casein kinase 1 epsilon): pKd 5.82; kinase
- DDR1 (discoidin domain receptor tyrosine kinase 1): pKd 7.96; kinase
- DDR2 (discoidin domain receptor tyrosine kinase 2): pKd 6.49; kinase
- EGFR (epidermal growth factor receptor): inhibitor; mechanism of action; pKd 8.32; kinase
- EPHA1 (EPH receptor A1): inhibitor; pKd 6.64; kinase
- EPHA2 (EPH receptor A2): inhibitor; pKd 5.96; kinase
- EPHA3 (EPH receptor A3): inhibitor; pKd 5.74; kinase
- EPHA4 (EPH receptor A4): inhibitor; pKd 5.8; kinase
- EPHA5 (EPH receptor A5): inhibitor; pKd 6.62; kinase
- EPHA6 (EPH receptor A6): inhibitor; pKd 7.3; kinase
- EPHA7 (EPH receptor A7): inhibitor; pKd 5.62; kinase
- EPHA8 (EPH receptor A8): inhibitor; pKd 7.04; kinase
- EPHB1 (EPH receptor B1): inhibitor; pKd 6.54; kinase
- EPHB2 (EPH receptor B2): inhibitor; pKd 6.36; kinase
- EPHB4 (EPH receptor B4): inhibitor; pKd 6.28; kinase
- EPHB6 (EPH receptor B6): inhibitor; pKd 7.12; kinase
- ERBB2 (erb-b2 receptor tyrosine kinase 2): inhibitor; pKd 5.59; kinase
- ERBB3 (erb-b2 receptor tyrosine kinase 3): inhibitor; pKd 6.8; kinase
- ERBB4 (erb-b2 receptor tyrosine kinase 4): inhibitor; pKd 6.32; kinase
- FGFR1 (fibroblast growth factor receptor 1): pKd 6.25; kinase
- FGFR2 (fibroblast growth factor receptor 2): pKd 5.96; kinase
- FGFR3 (fibroblast growth factor receptor 3): pKd 6.62; kinase
- FGFR4 (fibroblast growth factor receptor 4): pKd 5.64; kinase
- FGR (FGR proto-oncogene, Src family tyrosine kinase): pKd 6.57; kinase
- FLT1 (fms related receptor tyrosine kinase 1): inhibitor; pKd 6.59; kinase
- FLT3 (fms related receptor tyrosine kinase 3): pKd 6.72; kinase
- FLT4 (fms related receptor tyrosine kinase 4): inhibitor; pKd 6.52; kinase
- FRK (fyn related Src family tyrosine kinase): pKd 6.77; kinase
- FYN (FYN proto-oncogene, Src family tyrosine kinase): pKd 6.44; kinase
- GAK (cyclin G associated kinase): pKd 7.07; kinase
- HCK (HCK proto-oncogene, Src family tyrosine kinase): pKd 6.44; kinase
- HUNK (hormonally up-regulated Neu-associated kinase): pKd 5.39; kinase
- IRAK1 (interleukin 1 receptor associated kinase 1): pKd 5.92; kinase
- IRAK4 (interleukin 1 receptor associated kinase 4): pKd 7.12; kinase
- KDR (kinase insert domain receptor): inhibitor; mechanism of action; pKd 6.33; kinase
- KIT (KIT proto-oncogene, receptor tyrosine kinase): pKd 7.47; kinase
- LCK (LCK proto-oncogene, Src family tyrosine kinase): pKd 7.77; kinase
- LTK (leukocyte receptor tyrosine kinase): pKd 6.26; kinase
- LYN (LYN proto-oncogene, Src family tyrosine kinase): pKd 6.96; kinase
- MAP2K1 (mitogen-activated protein kinase kinase 1): pKd 5.74; kinase
- MAP2K2 (mitogen-activated protein kinase kinase 2): pKd 5.96; kinase
- MAP2K5 (mitogen-activated protein kinase kinase 5): pKd 7.31; kinase
- MAP3K19 (mitogen-activated protein kinase kinase kinase 19): pKd 6.01; kinase
- MAP3K20 (mitogen-activated protein kinase kinase kinase 20): pKd 5.29; kinase
- MAP3K4 (mitogen-activated protein kinase kinase kinase 4): pKd 5.52; kinase
- MAP4K1 (mitogen-activated protein kinase kinase kinase kinase 1): pKd 5.26; kinase
- MAP4K2 (mitogen-activated protein kinase kinase kinase kinase 2): pKd 5.8; kinase
- MAP4K3 (mitogen-activated protein kinase kinase kinase kinase 3): pKd 5.82; kinase
- MAP4K4 (mitogen-activated protein kinase kinase kinase kinase 4): pKd 5.85; kinase
- MAP4K5 (mitogen-activated protein kinase kinase kinase kinase 5): pKd 6.35; kinase
- MAPK6 (mitogen-activated protein kinase 6): pKd 5.82; kinase
- MERTK (MER proto-oncogene, tyrosine kinase): pKd 5.85; kinase
- MET (MET proto-oncogene, receptor tyrosine kinase): pKd 5.39; kinase
- MINK1 (misshapen like kinase 1): pKd 5.47; kinase
- MKNK1 (MAPK interacting serine/threonine kinase 1): pKd 6.44; kinase
- MKNK2 (MAPK interacting serine/threonine kinase 2): pKd 5.77; kinase
- MST1R (macrophage stimulating 1 receptor): pIC50 5.47; kinase
- PDGFRA (platelet derived growth factor receptor alpha): pKd 6.64; kinase
- PDGFRB (platelet derived growth factor receptor beta): pKd 7.06; kinase
- PHKG1 (phosphorylase kinase catalytic subunit gamma 1): pKd 5.96; kinase
- PHKG2 (phosphorylase kinase catalytic subunit gamma 2): pKd 5.1; kinase
- PLK4 (polo like kinase 4): pKd 6.21; kinase
- PRKAA1 (protein kinase AMP-activated catalytic subunit alpha 1): pKd 5.52; kinase
- PTK6 (protein tyrosine kinase 6): inhibitor; pKd 7.48; kinase
- RET (ret proto-oncogene): inhibitor; mechanism of action; pKd 7.85; kinase
- RIPK2 (receptor interacting serine/threonine kinase 2): pKd 8.34; kinase
- RIPK4 (receptor interacting serine/threonine kinase 4): pKd 6.21; kinase
- ROCK2 (Rho associated coiled-coil containing protein kinase 2): pKd 5.44; kinase
- RPS6KA1 (ribosomal protein S6 kinase A1): pKd 6.4; kinase
- RPS6KA6 (ribosomal protein S6 kinase A6): pKd 6.62; kinase
- RPS6KB1 (ribosomal protein S6 kinase B1): pKd 5.8; kinase
- SIK1 (salt inducible kinase 1): pKd 5.72; kinase
- SIK2 (salt inducible kinase 2): pKd 6.37; kinase
- SIK3 (SIK family kinase 3): pKd 5.41; kinase
- SLK (STE20 like kinase): pKd 7.02; kinase
- SRC (SRC proto-oncogene, non-receptor tyrosine kinase): inhibitor; pKd 7.15; kinase
- SRMS (src-related kinase lacking C-terminal regulatory tyrosine and N-terminal myristylation sites): pKd 5.72; kinase
- STK10 (serine/threonine kinase 10): pKd 7.09; kinase
- STK32A (serine/threonine kinase 32A): pKd 5.3; kinase
- STK33 (serine/threonine kinase 33): pKd 5.85; kinase
- STK35 (serine/threonine kinase 35): pKd 7.25; kinase
- TEK (TEK receptor tyrosine kinase): inhibitor; pKd 6; kinase
- TESK1 (testis associated actin remodelling kinase 1): pKd 5.43; kinase
- TIE1 (tyrosine kinase with immunoglobulin like and EGF like domains 1): pKd 5.82; kinase
- TNIK (TRAF2 and NCK interacting kinase): pKd 5.64; kinase
- TNNI3K (TNNI3 interacting kinase): pKd 5.55; kinase
- TXK (TXK tyrosine kinase): pKd 5.43; kinase
- TYRO3 (TYRO3 protein tyrosine kinase): pKd 7.03; kinase
- ULK3 (unc-51 like kinase 3): pKd 5.19; kinase
- YES1 (YES proto-oncogene 1, Src family tyrosine kinase): pKd 6.92; kinase
